microRNA set: TAF1
Species: Homo sapiens
Database: miEAA, TransmiR Transcription factors precursor

microRNAs (912):
hsa-let-7a-1, hsa-let-7d, hsa-let-7f-1, hsa-let-7f-2, hsa-let-7g, hsa-let-7i, hsa-mir-101-1, hsa-mir-101-2, hsa-mir-10392, hsa-mir-10393, hsa-mir-10394, hsa-mir-10395, hsa-mir-10396a, hsa-mir-10397, hsa-mir-10399, hsa-mir-103a-1, hsa-mir-103a-2, hsa-mir-10400, hsa-mir-10522, hsa-mir-10523, hsa-mir-106b, hsa-mir-107, hsa-mir-10a, hsa-mir-11401, hsa-mir-1178,
hsa-mir-1180, hsa-mir-1181, hsa-mir-1183, hsa-mir-1184-1, hsa-mir-1200, hsa-mir-1204, hsa-mir-1205, hsa-mir-1206, hsa-mir-1207, hsa-mir-12114, hsa-mir-12115, hsa-mir-12119, hsa-mir-12120, hsa-mir-12122, hsa-mir-12127, hsa-mir-12129, hsa-mir-12130, hsa-mir-12132, hsa-mir-12133, hsa-mir-12135, hsa-mir-12136, hsa-mir-1224, hsa-mir-1225, hsa-mir-1226, hsa-mir-1227,
hsa-mir-1228, hsa-mir-1229, hsa-mir-1233-1, hsa-mir-1233-2, hsa-mir-1234, hsa-mir-1236, hsa-mir-1238, hsa-mir-1243, hsa-mir-1244-1, hsa-mir-1244-4, hsa-mir-1245a, hsa-mir-1248, hsa-mir-1250, hsa-mir-1251, hsa-mir-1252, hsa-mir-1255a, hsa-mir-1255b-2, hsa-mir-1256, hsa-mir-125b-2, hsa-mir-1262, hsa-mir-1266, hsa-mir-1268b, hsa-mir-1270, hsa-mir-1271, hsa-mir-1273c,
hsa-mir-1276, hsa-mir-1277, hsa-mir-1278, hsa-mir-128-1, hsa-mir-1281, hsa-mir-1284, hsa-mir-1285-1, hsa-mir-1287, hsa-mir-1288, hsa-mir-1289-1, hsa-mir-1290, hsa-mir-1291, hsa-mir-1292, hsa-mir-1293, hsa-mir-1294, hsa-mir-1296, hsa-mir-1302-10, hsa-mir-1302-11, hsa-mir-1302-2, hsa-mir-1302-3, hsa-mir-1302-9, hsa-mir-1303, hsa-mir-1304, hsa-mir-1306, hsa-mir-1307,
hsa-mir-130a, hsa-mir-130b, hsa-mir-1322, hsa-mir-1343, hsa-mir-135b, hsa-mir-140, hsa-mir-141, hsa-mir-142, hsa-mir-144, hsa-mir-145, hsa-mir-146a, hsa-mir-146b, hsa-mir-148a, hsa-mir-148b, hsa-mir-153-1, hsa-mir-1537, hsa-mir-1538, hsa-mir-1539, hsa-mir-155, hsa-mir-15a, hsa-mir-15b, hsa-mir-16-1, hsa-mir-16-2, hsa-mir-17, hsa-mir-181a-1,
hsa-mir-181a-2, hsa-mir-181b-1, hsa-mir-181b-2, hsa-mir-1825, hsa-mir-1843, hsa-mir-185, hsa-mir-186, hsa-mir-188, hsa-mir-18a, hsa-mir-1908, hsa-mir-1909, hsa-mir-191, hsa-mir-1913, hsa-mir-1914, hsa-mir-1915, hsa-mir-192, hsa-mir-194-2, hsa-mir-195, hsa-mir-198, hsa-mir-199a-1, hsa-mir-199a-2, hsa-mir-19a, hsa-mir-19b-1, hsa-mir-200a, hsa-mir-200b,
hsa-mir-200c, hsa-mir-2052, hsa-mir-20a, hsa-mir-21, hsa-mir-210, hsa-mir-2110, hsa-mir-2116, hsa-mir-214, hsa-mir-218-1, hsa-mir-219a-1, hsa-mir-22, hsa-mir-223, hsa-mir-224, hsa-mir-2276, hsa-mir-2277, hsa-mir-2278, hsa-mir-2355, hsa-mir-23a, hsa-mir-23b, hsa-mir-24-1, hsa-mir-24-2, hsa-mir-2467, hsa-mir-25, hsa-mir-26a-1, hsa-mir-26a-2,
hsa-mir-26b, hsa-mir-27a, hsa-mir-27b, hsa-mir-28, hsa-mir-2861, hsa-mir-2909, hsa-mir-301a, hsa-mir-301b, hsa-mir-3064, hsa-mir-3085, hsa-mir-30a, hsa-mir-30b, hsa-mir-30c-1, hsa-mir-30c-2, hsa-mir-30d, hsa-mir-30e, hsa-mir-31, hsa-mir-3115, hsa-mir-3116-1, hsa-mir-3117, hsa-mir-3120, hsa-mir-3121, hsa-mir-3122, hsa-mir-3124, hsa-mir-3127,
hsa-mir-3128, hsa-mir-3130-2, hsa-mir-3132, hsa-mir-3133, hsa-mir-3134, hsa-mir-3136, hsa-mir-3137, hsa-mir-3138, hsa-mir-3139, hsa-mir-3140, hsa-mir-3142, hsa-mir-3143, hsa-mir-3144, hsa-mir-3145, hsa-mir-3146, hsa-mir-3150a, hsa-mir-3152, hsa-mir-3153, hsa-mir-3157, hsa-mir-3158-1, hsa-mir-3160-1, hsa-mir-3162, hsa-mir-3163, hsa-mir-3164, hsa-mir-3165,
hsa-mir-3166, hsa-mir-3170, hsa-mir-3171, hsa-mir-3173, hsa-mir-3174, hsa-mir-3175, hsa-mir-3176, hsa-mir-3177, hsa-mir-3178, hsa-mir-3180-1, hsa-mir-3180-2, hsa-mir-3180-3, hsa-mir-3180-4, hsa-mir-3180-5, hsa-mir-3184, hsa-mir-3188, hsa-mir-3189, hsa-mir-3190, hsa-mir-3191, hsa-mir-3192, hsa-mir-3193, hsa-mir-3198-1, hsa-mir-3198-2, hsa-mir-3199-2, hsa-mir-32,
hsa-mir-3202-1, hsa-mir-320a, hsa-mir-320b-2, hsa-mir-324, hsa-mir-335, hsa-mir-338, hsa-mir-339, hsa-mir-33a, hsa-mir-33b, hsa-mir-340, hsa-mir-342, hsa-mir-345, hsa-mir-34a, hsa-mir-3605, hsa-mir-3606, hsa-mir-3609, hsa-mir-361, hsa-mir-3610, hsa-mir-3611, hsa-mir-3613, hsa-mir-3614, hsa-mir-3615, hsa-mir-3618, hsa-mir-362, hsa-mir-3620,
hsa-mir-3646, hsa-mir-3648-2, hsa-mir-3649, hsa-mir-3650, hsa-mir-3651, hsa-mir-3652, hsa-mir-3654, hsa-mir-3655, hsa-mir-3657, hsa-mir-3658, hsa-mir-3661, hsa-mir-3662, hsa-mir-3665, hsa-mir-3666, hsa-mir-3671, hsa-mir-3677, hsa-mir-3678, hsa-mir-3679, hsa-mir-3680-2, hsa-mir-3684, hsa-mir-3688-2, hsa-mir-3691, hsa-mir-3692, hsa-mir-374a, hsa-mir-378a,
hsa-mir-378d-2, hsa-mir-378e, hsa-mir-378j, hsa-mir-3908, hsa-mir-3909, hsa-mir-3912, hsa-mir-3913-1, hsa-mir-3913-2, hsa-mir-3916, hsa-mir-3917, hsa-mir-3922, hsa-mir-3926-1, hsa-mir-3928, hsa-mir-3936, hsa-mir-3939, hsa-mir-3940, hsa-mir-3941, hsa-mir-3942, hsa-mir-3944, hsa-mir-3960, hsa-mir-3973, hsa-mir-423, hsa-mir-424, hsa-mir-425, hsa-mir-4258,
hsa-mir-4263, hsa-mir-4292, hsa-mir-4295, hsa-mir-4306, hsa-mir-4308, hsa-mir-4309, hsa-mir-4312, hsa-mir-4315-1, hsa-mir-4315-2, hsa-mir-4317, hsa-mir-4320, hsa-mir-4322, hsa-mir-4323, hsa-mir-4326, hsa-mir-4421, hsa-mir-4422, hsa-mir-4427, hsa-mir-4428, hsa-mir-4429, hsa-mir-4434, hsa-mir-4435-1, hsa-mir-4435-2, hsa-mir-4437, hsa-mir-4438, hsa-mir-4440,
hsa-mir-4441, hsa-mir-4442, hsa-mir-4444-1, hsa-mir-4444-2, hsa-mir-4446, hsa-mir-4447, hsa-mir-4448, hsa-mir-4449, hsa-mir-4453, hsa-mir-4458, hsa-mir-4466, hsa-mir-4467, hsa-mir-4469, hsa-mir-4470, hsa-mir-4477a, hsa-mir-4479, hsa-mir-4482, hsa-mir-4485, hsa-mir-4489, hsa-mir-4498, hsa-mir-4499, hsa-mir-4503, hsa-mir-4504, hsa-mir-4506, hsa-mir-4507,
hsa-mir-4508, hsa-mir-450a-1, hsa-mir-450a-2, hsa-mir-450b, hsa-mir-4511, hsa-mir-4512, hsa-mir-4513, hsa-mir-4514, hsa-mir-4515, hsa-mir-4517, hsa-mir-4519, hsa-mir-451a, hsa-mir-452, hsa-mir-4520-1, hsa-mir-4520-2, hsa-mir-4522, hsa-mir-4523, hsa-mir-4530, hsa-mir-4534, hsa-mir-4537, hsa-mir-4538, hsa-mir-4539, hsa-mir-454, hsa-mir-455, hsa-mir-4632,
hsa-mir-4633, hsa-mir-4635, hsa-mir-4636, hsa-mir-4638, hsa-mir-4639, hsa-mir-4641, hsa-mir-4642, hsa-mir-4644, hsa-mir-4646, hsa-mir-4647, hsa-mir-4648, hsa-mir-4651, hsa-mir-4654, hsa-mir-4655, hsa-mir-4657, hsa-mir-4658, hsa-mir-4659a, hsa-mir-4660, hsa-mir-4663, hsa-mir-4665, hsa-mir-4666a, hsa-mir-4668, hsa-mir-4669, hsa-mir-4673, hsa-mir-4674,
hsa-mir-4676, hsa-mir-4677, hsa-mir-4680, hsa-mir-4681, hsa-mir-4684, hsa-mir-4685, hsa-mir-4688, hsa-mir-4690, hsa-mir-4691, hsa-mir-4695, hsa-mir-4699, hsa-mir-4700, hsa-mir-4701, hsa-mir-4706, hsa-mir-4707, hsa-mir-4709, hsa-mir-4712, hsa-mir-4714, hsa-mir-4716, hsa-mir-4720, hsa-mir-4721, hsa-mir-4723, hsa-mir-4724, hsa-mir-4726, hsa-mir-4727,
hsa-mir-4728, hsa-mir-4729, hsa-mir-4730, hsa-mir-4732, hsa-mir-4733, hsa-mir-4734, hsa-mir-4735, hsa-mir-4736, hsa-mir-4738, hsa-mir-4741, hsa-mir-4742, hsa-mir-4743, hsa-mir-4744, hsa-mir-4745, hsa-mir-4747, hsa-mir-4748, hsa-mir-4749, hsa-mir-4750, hsa-mir-4751, hsa-mir-4753, hsa-mir-4754, hsa-mir-4755, hsa-mir-4757, hsa-mir-4758, hsa-mir-4761,
hsa-mir-4762, hsa-mir-4764, hsa-mir-4765, hsa-mir-4767, hsa-mir-4769, hsa-mir-4771-2, hsa-mir-4774, hsa-mir-4775, hsa-mir-4777, hsa-mir-4779, hsa-mir-4781, hsa-mir-4782, hsa-mir-4784, hsa-mir-4785, hsa-mir-4786, hsa-mir-4793, hsa-mir-4794, hsa-mir-4795, hsa-mir-4796, hsa-mir-4797, hsa-mir-4800, hsa-mir-4803, hsa-mir-4804, hsa-mir-483, hsa-mir-484,
hsa-mir-486-1, hsa-mir-491, hsa-mir-497, hsa-mir-4999, hsa-mir-499a, hsa-mir-5001, hsa-mir-5004, hsa-mir-5006, hsa-mir-5009, hsa-mir-500a, hsa-mir-500b, hsa-mir-501, hsa-mir-5010, hsa-mir-502, hsa-mir-503, hsa-mir-5047, hsa-mir-5087, hsa-mir-5088, hsa-mir-5089, hsa-mir-5090, hsa-mir-5091, hsa-mir-5094, hsa-mir-5187, hsa-mir-5188, hsa-mir-5189,
hsa-mir-5192, hsa-mir-5196, hsa-mir-532, hsa-mir-542, hsa-mir-544b, hsa-mir-545, hsa-mir-548a-3, hsa-mir-548aa-2, hsa-mir-548ac, hsa-mir-548al, hsa-mir-548am, hsa-mir-548an, hsa-mir-548ao, hsa-mir-548aq, hsa-mir-548ar, hsa-mir-548as, hsa-mir-548at, hsa-mir-548au, hsa-mir-548aw, hsa-mir-548b, hsa-mir-548c, hsa-mir-548d-1, hsa-mir-548e, hsa-mir-548j, hsa-mir-548k,
hsa-mir-548l, hsa-mir-548o-2, hsa-mir-548p, hsa-mir-548s, hsa-mir-548u, hsa-mir-548v, hsa-mir-550a-1, hsa-mir-550a-2, hsa-mir-550a-3, hsa-mir-551b, hsa-mir-553, hsa-mir-554, hsa-mir-555, hsa-mir-556, hsa-mir-5572, hsa-mir-558, hsa-mir-5581, hsa-mir-5582, hsa-mir-5584, hsa-mir-5585, hsa-mir-5587, hsa-mir-5588, hsa-mir-559, hsa-mir-5591, hsa-mir-561,
hsa-mir-562, hsa-mir-564, hsa-mir-567, hsa-mir-568, hsa-mir-5682, hsa-mir-5687, hsa-mir-5688, hsa-mir-569, hsa-mir-5690, hsa-mir-5692c-2, hsa-mir-5696, hsa-mir-5697, hsa-mir-5703, hsa-mir-5706, hsa-mir-571, hsa-mir-574, hsa-mir-576, hsa-mir-578, hsa-mir-5787, hsa-mir-579, hsa-mir-580, hsa-mir-581, hsa-mir-582, hsa-mir-583, hsa-mir-586,
hsa-mir-588, hsa-mir-589, hsa-mir-590, hsa-mir-591, hsa-mir-593, hsa-mir-597, hsa-mir-598, hsa-mir-601, hsa-mir-605, hsa-mir-606, hsa-mir-607, hsa-mir-6070, hsa-mir-6075, hsa-mir-6079, hsa-mir-608, hsa-mir-6081, hsa-mir-6089-1, hsa-mir-6089-2, hsa-mir-609, hsa-mir-6090, hsa-mir-611, hsa-mir-612, hsa-mir-6124, hsa-mir-6125, hsa-mir-613,
hsa-mir-6132, hsa-mir-6133, hsa-mir-614, hsa-mir-616, hsa-mir-6165, hsa-mir-618, hsa-mir-619, hsa-mir-620, hsa-mir-621, hsa-mir-623, hsa-mir-624, hsa-mir-625, hsa-mir-627, hsa-mir-628, hsa-mir-629, hsa-mir-630, hsa-mir-632, hsa-mir-634, hsa-mir-635, hsa-mir-636, hsa-mir-637, hsa-mir-638, hsa-mir-639, hsa-mir-640, hsa-mir-641,
hsa-mir-642a, hsa-mir-643, hsa-mir-644a, hsa-mir-647, hsa-mir-648, hsa-mir-6500, hsa-mir-6501, hsa-mir-6502, hsa-mir-6504, hsa-mir-6505, hsa-mir-6506, hsa-mir-6508, hsa-mir-6509, hsa-mir-6511a-1, hsa-mir-6511b-1, hsa-mir-6512, hsa-mir-6513, hsa-mir-6514, hsa-mir-6515, hsa-mir-6516, hsa-mir-6529, hsa-mir-657, hsa-mir-658, hsa-mir-659, hsa-mir-660,
hsa-mir-661, hsa-mir-663a, hsa-mir-664a, hsa-mir-664b, hsa-mir-671, hsa-mir-6717, hsa-mir-6719, hsa-mir-6721, hsa-mir-6727, hsa-mir-6728, hsa-mir-6729, hsa-mir-6730, hsa-mir-6731, hsa-mir-6732, hsa-mir-6733, hsa-mir-6734, hsa-mir-6735, hsa-mir-6736, hsa-mir-6737, hsa-mir-6738, hsa-mir-6739, hsa-mir-6740, hsa-mir-6741, hsa-mir-6742, hsa-mir-6743,
hsa-mir-6745, hsa-mir-6747, hsa-mir-6748, hsa-mir-6749, hsa-mir-6750, hsa-mir-6751, hsa-mir-6752, hsa-mir-6753, hsa-mir-6754, hsa-mir-6755, hsa-mir-6756, hsa-mir-6757, hsa-mir-6758, hsa-mir-6759, hsa-mir-6761, hsa-mir-6762, hsa-mir-6763, hsa-mir-6764, hsa-mir-6766, hsa-mir-6767, hsa-mir-6768, hsa-mir-6769a, hsa-mir-6770-1, hsa-mir-6770-3, hsa-mir-6771,
hsa-mir-6772, hsa-mir-6773, hsa-mir-6774, hsa-mir-6775, hsa-mir-6776, hsa-mir-6777, hsa-mir-6778, hsa-mir-6779, hsa-mir-6780a, hsa-mir-6780b, hsa-mir-6781, hsa-mir-6782, hsa-mir-6783, hsa-mir-6784, hsa-mir-6785, hsa-mir-6786, hsa-mir-6787, hsa-mir-6788, hsa-mir-6789, hsa-mir-6790, hsa-mir-6792, hsa-mir-6793, hsa-mir-6795, hsa-mir-6796, hsa-mir-6797,
hsa-mir-6798, hsa-mir-6799, hsa-mir-6800, hsa-mir-6801, hsa-mir-6802, hsa-mir-6803, hsa-mir-6804, hsa-mir-6805, hsa-mir-6806, hsa-mir-6807, hsa-mir-6809, hsa-mir-6810, hsa-mir-6811, hsa-mir-6812, hsa-mir-6814, hsa-mir-6816, hsa-mir-6817, hsa-mir-6818, hsa-mir-6819, hsa-mir-6820, hsa-mir-6821, hsa-mir-6822, hsa-mir-6823, hsa-mir-6824, hsa-mir-6825,
hsa-mir-6826, hsa-mir-6827, hsa-mir-6830, hsa-mir-6831, hsa-mir-6832, hsa-mir-6833, hsa-mir-6834, hsa-mir-6835, hsa-mir-6836, hsa-mir-6837, hsa-mir-6838, hsa-mir-6839, hsa-mir-6840, hsa-mir-6841, hsa-mir-6842, hsa-mir-6843, hsa-mir-6844, hsa-mir-6846, hsa-mir-6847, hsa-mir-6848, hsa-mir-6849, hsa-mir-6850, hsa-mir-6851, hsa-mir-6852, hsa-mir-6853,
hsa-mir-6854, hsa-mir-6855, hsa-mir-6856, hsa-mir-6857, hsa-mir-6859-1, hsa-mir-6859-3, hsa-mir-6861, hsa-mir-6862-1, hsa-mir-6862-2, hsa-mir-6864, hsa-mir-6865, hsa-mir-6866, hsa-mir-6868, hsa-mir-6869, hsa-mir-6870, hsa-mir-6871, hsa-mir-6872, hsa-mir-6873, hsa-mir-6874, hsa-mir-6875, hsa-mir-6876, hsa-mir-6877, hsa-mir-6878, hsa-mir-6879, hsa-mir-6881,
hsa-mir-6882, hsa-mir-6883, hsa-mir-6884, hsa-mir-6885, hsa-mir-6886, hsa-mir-6888, hsa-mir-6889, hsa-mir-6890, hsa-mir-6891, hsa-mir-6892, hsa-mir-6893, hsa-mir-6894, hsa-mir-6895, hsa-mir-7-1, hsa-mir-7-3, hsa-mir-7106, hsa-mir-7107, hsa-mir-7109, hsa-mir-711, hsa-mir-7110, hsa-mir-7111, hsa-mir-7112, hsa-mir-7113, hsa-mir-7114, hsa-mir-7150,
hsa-mir-7161, hsa-mir-7162, hsa-mir-718, hsa-mir-744, hsa-mir-760, hsa-mir-761, hsa-mir-762, hsa-mir-765, hsa-mir-766, hsa-mir-769, hsa-mir-7703, hsa-mir-7704, hsa-mir-7705, hsa-mir-7706, hsa-mir-7845, hsa-mir-7846, hsa-mir-7847, hsa-mir-7851, hsa-mir-7854, hsa-mir-7856, hsa-mir-7974, hsa-mir-7976, hsa-mir-8055, hsa-mir-8057, hsa-mir-8063,
hsa-mir-8064, hsa-mir-8066, hsa-mir-8072, hsa-mir-8073, hsa-mir-8075, hsa-mir-8077, hsa-mir-8082, hsa-mir-8085, hsa-mir-8086, hsa-mir-873, hsa-mir-874, hsa-mir-876, hsa-mir-877, hsa-mir-887, hsa-mir-9-1, hsa-mir-9-2, hsa-mir-9-3, hsa-mir-922, hsa-mir-92a-1, hsa-mir-92b, hsa-mir-93, hsa-mir-933, hsa-mir-935, hsa-mir-937, hsa-mir-939,
hsa-mir-940, hsa-mir-941-1, hsa-mir-941-2, hsa-mir-941-3, hsa-mir-941-4, hsa-mir-941-5, hsa-mir-942, hsa-mir-943, hsa-mir-9718, hsa-mir-98, hsa-mir-9851, hsa-mir-9898
